CDRT15P3 (Homo sapiens): relations recorded in curated interaction databases

CDRT15P3 interacts with ATXN1 (IntAct/BioGRID) [PMID 23275563]; CDC42EP1 (BioGRID) [PMID 33961781]; ELP2 (BioGRID) [PMID 33961781]; HPS3 (BioGRID) [PMID 33961781]; HSPA2 (BioGRID) [PMID 33961781]; HSPA8 (BioGRID) [PMID 33961781]; KCMF1 (BioGRID) [PMID 33961781]; MAP1S (BioGRID) [PMID 33961781]; MIPEP (BioGRID) [PMID 33961781]; NFKBIE (IntAct/BioGRID) [PMID 26186194, 28514442, 33961781]; PCBP1 (BioGRID) [PMID 33961781]; PEX1 (BioGRID) [PMID 33961781]; PEX6 (BioGRID) [PMID 33961781]; RELA (BioGRID) [PMID 33961781]; RTEL1 (BioGRID) [PMID 33961781]; SHKBP1 (BioGRID) [PMID 33961781]; TCP11L1 (BioGRID) [PMID 33961781]; TPPP (IntAct/BioGRID) [PMID 26186194, 28514442]; TUBA1A (BioGRID) [PMID 33961781]; TUBA1C (BioGRID) [PMID 33961781]; UBR4 (BioGRID) [PMID 33961781]; VWA5B2 (BioGRID) [PMID 33961781]; WDR6 (BioGRID) [PMID 33961781].